GO term: positive regulation of reticulophagy
Species: Mus musculus
Database: Gene Ontology annotations
Description: Any process that increases the frequency, rate or extent of reticulophagy.
Identifier: GO:0140501
Synonyms: positive regulation of autophagy of the endoplasmic reticulum; positive regulation of autophagy of the ER; positive regulation of endoplasmic reticulum autophagy; positive regulation of ER autophagy; positive regulation of ER-phagy
Parent terms: is a positive regulation of macroautophagy; is a regulation of reticulophagy
Regulates: positively regulates reticulophagy
Aspect: biological process
Evidence codes: IEA electronic annotation; ISO sequence orthology; ISS sequence or structural similarity

Genes annotated directly (3):
- Cdk5rap3 (CDK5 regulatory subunit associated protein 3): involved in, ISS; IEA; ISO
- Ufl1 (UFM1 specific ligase 1): involved in, ISS; IEA; ISO
- Ddrgk1 (DDRGK domain containing 1): involved in, ISS; IEA; ISO
